Vasodilation Activation
Homo sapiens, Enrichr library Elsevier Pathway Collection

Set type: genes taking part in a curated pathway
Resource: http://www.transgene.ru/disease-pathways/

Genes (10):
PTGDR, MYLK, PTGIR, PTGER4, HRH2, ADORA2A, GNAS, MYL9, CACNA1C, ADRB2
